Compound: DEMECOLCINE
Species: Homo sapiens
Database: Probes & Drugs

Targets (4):
- NR1I2 (nuclear receptor subfamily 1 group I member 2): biochemical pActivity 4.85; cellular pActivity 4.9
- TUBB2B (tubulin beta 2B class IIb): biochemical pActivity 5.62
- MAP1B (microtubule associated protein 1B): modulator
- MAP1A (microtubule associated protein 1A): modulator
